Organism: Rattus norvegicus (genes given as human orthologs)
Source: Harmonizome dataset MoTrPAC Rat Endurance Exercise Training
Set type: tissue sample
Association: gene-tissue sample association by differential expression of gene across tissue samples
Measurement: gene expression by RNA-seq

High expression (8):
- VKORC1L1 (vitamin K epoxide reductase complex subunit 1L1)
- NR1I4 (nuclear receptor subfamily 1 group I member 4)
- CSN1S2BP (casein alpha s2 like B, pseudogene)
- ADGRF2P (adhesion G protein-coupled receptor F2, pseudogene)
- SLC28A3 (solute carrier family 28 member 3)
- HMGCS2 (3-hydroxy-3-methylglutaryl-CoA synthase 2)
- FAM20C (FAM20C golgi associated secretory pathway kinase)
- GLYCAM1 (glycosylation dependent cell adhesion molecule 1 (pseudogene))

Low expression (3):
- DGAT2L6 (diacylglycerol O-acyltransferase 2 like 6)
- TMEM132B (transmembrane protein 132B)
- MBOAT7 (membrane bound acylglycerophosphatidylinositol O-acyltransferase MBOAT7)

Gene list: t70-white-adipose_female_2w
rat tissue sample identified by [tissue]_[sex]_[age in weeks] (Molecular Transducers of Physical Activity Consortium)
